Organism: Nakaseomyces glabratus CBS 138
Source: Gene Ontology annotations
Aspect: biological process
Evidence codes: IEA electronic annotation; IMP mutant phenotype

Genes annotated directly (1):
- IPI1 (Ipi1p): acts upstream of or within, IMP PMID:39863615; IEA

Genes annotated directly: acts upstream of or within, IEA (23):
- CAGL0K05555g
- CAGL0L10516g
- CAGL0H06985g
- CAGL0H02079g
- CAGL0M04829g
- CAGL0L04950g
- CAGL0J10890g
- CAGL0D05874g
- CAGL0L07678g
- CAGL0C00737g
- CAGL0E02717g
- CAGL0F01551g
- CAGL0J01265g
- CAGL0D05016g
- CAGL0H02937g
- CAGL0B00484g
- CAGL0I07975g
- CAGL0F07645g
- CAGL0M05885g
- CAGL0L11638g
- CAGL0H09724g
- CAGL0D04180g
- CAGL0G00484g

Further genes annotated to more specific terms (11):
CAGL0B00220g, CAGL0D03740g, CAGL0E00363g, CAGL0G09130g, CAGL0I10989g, CAGL0K02387g, CAGL0K05049g, CAGL0K06061g, CAGL0K09614g, CAGL0L04510g, CAGL0M11836g

GO term: rRNA processing
Any process involved in the conversion of a primary ribosomal RNA (rRNA) transcript into one or more mature rRNA molecules.
Identifier: GO:0006364
Parent terms: is a RNA processing; is a rRNA metabolic process; part of ribosome biogenesis
Child terms with annotated genes: rRNA modification (5); maturation of 5.8S rRNA (3); maturation of LSU-rRNA (2); endonucleolytic cleavage of tricistronic rRNA transcript (SSU-rRNA, 5.8S rRNA, LSU-rRNA) (3); maturation of SSU-rRNA (7)
